# ovarian cumulus expansion

Organism: Bos taurus
Source: Gene Ontology annotations
Aspect: biological process
Evidence codes: IEA electronic annotation; IMP mutant phenotype

Increase in size of the cumulus surrounding the oocyte including change in morphology due to proliferation and dispersion of cumulus cells.

Genes annotated directly (3):
- BMPR1B (bone morphogenetic protein receptor type 1B): involved in, IEA
- LOC100126230 (JY-1): involved in, IMP PMID:24501174
- PTGS2 (prostaglandin-endoperoxide synthase 2): involved in, IMP PMID:21293029

Identifier: GO:0001550
Parent terms: is a ovulation cycle process; is a developmental growth; part of antral ovarian follicle growth; part of fused antrum stage
